Organism: Rattus norvegicus
Source: Alliance of Genome Resources disease annotations
Evidence codes: IEA electronic annotation

Associated genes (1):
- Pfn1 (profilin 1): implicated via orthology, IEA based on PFN1 (Hsa)

Disease: Paget disease of bone 7
A Paget disease of bone that is characterized by persistent and long-lasting active bone resorption, resulting in severe skeletal deformities and high levels of serum alkaline phosphatase and bone turnover markers and that has material basis in heterozygous mutation in the PFN1 gene on chromosome 17p13.
Identifier: DOID:0051099
Synonyms: Paget's disease of bone 7; PAGET DISEASE OF BONE 7, EARLY-ONSET
Parent terms: is a Paget disease of bone
